DNA replication proofreading
Aspergillus nidulans FGSC A4, Gene Ontology annotations

Correction of replication errors by DNA polymerase using a 3'-5' exonuclease activity.

Identifier: GO:0045004
Parent terms: is a DNA repair; is a DNA-templated DNA replication maintenance of fidelity
Aspect: biological process
Evidence codes: IBA biological aspect of ancestor; IEA electronic annotation

Genes annotated directly (2):
- ANIA_07325 (DNA-directed DNA polymerase delta POL3): involved in, IBA; IEA
- pol2: involved in, IBA
